Organism: Homo sapiens
Source: DisGeNET, all sources
Class: Neoplastic Process

Score below 0.1, mostly text-mined (48):
NRP1, ABCG2, AGER, AKT1, ALDH1A1, AR, ASCL2, CAD, CBS, CCNG2, CDC25A, CDX2, VCAN, ERBB2, F3, GABPA, GLI1, GLI2, GSTM1, HIF1A, IGF1, KRAS, MET, MSR1, NFE2L2,
ABCB1, PIK3CA, PLG, MAP2K7, MOK, STAT3, TG, THBS2, TAF15, ULK1, LGR5, GDF15, YAP1, SMUG1, SPDEF, SLC17A5, CD274, RRM2B, CMTR2, HAMP, SNIP1, MIR205, MIR1246

Disease: Cancer Relapse
UMLS: C0699753
